Gene set: GOBP_L_ASPARTATE_CATABOLIC_PROCESS
Species: Mus musculus
Database: MSigDB 2026.2.Mm, GO biological process
Description: L-aspartate catabolic process
Exact source: GO:0006533

Members (5):
Got2, Ddo, Adss2, Got1, Ass1
